Organism: Caenorhabditis elegans
Source: Gene Ontology annotations
Aspect: cellular component
Evidence codes: IEA electronic annotation

Genes annotated directly (2):
- mlh-1: part of, IEA
- pms-2: part of, IEA

Further genes annotated to more specific terms (2):
msh-2, msh-6

GO term: mismatch repair complex
Any complex formed of proteins that act in mismatch repair.
Identifier: GO:0032300
Parent terms: is a protein-containing complex; part of intracellular anatomical structure
Child terms with annotated genes: MutSalpha complex (2); MutLalpha complex (2)
